# LIN54 (lin-54 DREAM MuvB core complex component)

Organism: Homo sapiens
Source: ChEA3 tissue library, lung
Content: genes co-expressed with the factor in samples of this tissue

Co-expressed genes (300):
BRCA2, RBL1, KNL1, USP37, BARD1, ESCO2, ZNF367, CENPL, CEP97, TBC1D31, WDR76, KIF20B, BRIP1, FIRRM, KIF15, SENP1, H2BC12, MASTL, NPAT, FAM111B, H1-4, H1-2, POMK, BLM, NUSAP1,
PLK4, FBXO5, NEDD1, CCDC18, DBF4, C18orf54, VMA21, STIL, DTL, H2BC5, H2BC12L, ZKSCAN5, POLQ, ESCO1, CENPK, H1-3, CCDC77, GSTCD, SCLT1, LCORL, HELLS, CENPE, SMC2, CEP57L1, FANCM,
H2BC21, CEP78, RIF1, CCDC150, NAA15, H2AC13, ZNF624, SASS6, FIP1L1, CDC27, LIN7C, RO60, H2BC9, CKAP2L, MCM10, CPSF2, H2AC17, DNAJC9, ZNF714, KNTC1, FOXN2, PCGF6, ASPM, UTP15, SLF1,
H2BC17, THAP6, H3C2, MTBP, QTMAN, WDHD1, ARHGAP11B, CKAP2, OPA1, KIAA1586, KIF14, SMC3, CEP295, SKA1, KIF24, ZNF543, PANK3, SEPTIN14P12, VRK1, AHCTF1, FANCB, NCAPG, TEX10, LCOR, FER,
DMC1, ERI1, RAD18, AFG1L, DCP2, TMPO, STAG1, MIS18BP1, TAF5, MPHOSPH9, H2BC11, INIP, ZNF678, YAF2, HAT1, TTK, WDR36, ARK2N, SSX2IP, CEP128, USP1, H2BC8, ORC6, LIN9, SP4,
GPATCH11, ZFR, ZMYM1, WDR41, CENPU, SLC60A2, EXO1, KIF11, SLC25A40, CCSAP, MRPL42, MKI67, SENP5, SMU1, PHTF2, MMS22L, R3HDM1, ZNF124, TGS1, ZNF557, CCNA2, CEP135, H2AC21, SLC25A53, ERC2,
SRFBP1, CENPP, KIF23, EIF4E, CLSPN, ITGB3BP, CTDSPL2, H1-5, UBXN2A, MED17, DIAPH3, DCK, SUV39H2, RRM1, POFUT3, VCPIP1, H2AC20, TTPAL, PRPF40A, CENPF, AFG2A, FIGNL1, ZNF365, XRCC2, HAUS6,
CEP152, TRUB2, SGO1, DHFR, ZNF92, KIAA1143, ARMC8, NUP50, GINS3, IPO11, KIF2A, FERRY3, SFXN1, APC, CCDC138, EDRF1, NUP43, POC1B, MELK, H2BC14, CCDC15, ZNF639, ZNF555, RBBP5, CGAS,
HASPIN, RAP1GDS1, DEPDC5, SGO2, ZNF221, TMED8, DIMT1, POLR2D, KIF18A, ZNF695, A1BG, TCF19, HEATR6, ZZZ3, DDX52, ZNF773, FRG1HP, PSRC1, PRIM1, HDIP1, NUP155, ORC1, CCDC7, LINS1, ANAPC1,
GTPBP10, H2AC16, RTTN, RPAP3, ZNF451, ATAD2, DCLRE1B, RFC2, CEP55, BLZF1, FAM169A, MSH6, AC017081.1, AC017081.3, ALG10B, SRGAP2C, DDIAS, H3C1, H2AC18, MAPK1IP1L, THAP1, RMI1, APOBEC3F, TRAPPC2, GAS2L3,
NUP88, UFD1, CMSS1, ZBTB24, KIF20A, METTL6, GDAP2, SMC4, LINC00680, TRAF6, PDS5B, ZNF569, PUS7L, H3C4, METTL4, SLC25A51, BLOC1S5, BUB1B, AP3B1, H2AC14, CHEK2, H2AC8, SPC24, PHLPP2, PARPBP,
SLBP, ERCC6L2, TADA2A, SBNO1, HAUS2, CDCA2, RAD54B, GMPS, TDP1, RAB8A, H3C11, NIN, MBD5, CTC-281F24.3, DCLRE1A, DNA2, TRIM59, CIDECP1, CSTF1, NOP56P3, ZNF699, ZNF776, OGFOD1, UGGT2, ZNF346
